Organism: Drosophila melanogaster
Source: Alliance of Genome Resources curated wild-type expression

Genes expressed here (98):
- Amnionless (amnionless): (embryonic stage 12, RNA in situ); (embryonic stage 11, RNA in situ)
- AMPdeam (AMP deaminase): (embryonic stage 11, RNA in situ); (embryonic stage 12, RNA in situ)
- Amph (Amphiphysin): (embryonic stage 11, RNA in situ); (embryonic stage 12, RNA in situ)
- AP-2alpha (Adaptor Protein complex 2, alpha subunit): (embryonic stage 12, RNA in situ); (embryonic stage 11, RNA in situ)
- AP-2sigma (Adaptor Protein complex 2, sigma subunit): (embryonic stage 12, RNA in situ); (embryonic stage 11, RNA in situ)
- Arf6 (ADP ribosylation factor 6): (embryonic stage 12, RNA in situ); (embryonic stage 11, RNA in situ)
- Atg3 (Autophagy-related 3): (embryonic stage 12, RNA in situ); (embryonic stage 11, RNA in situ)
- aux (auxilin): (embryonic stage 11, RNA in situ); (embryonic stage 12, RNA in situ)
- CAP (CAP): (embryonic stage 12, RNA in situ); (embryonic stage 11, RNA in situ)
- car (carnation): (embryonic stage 11, RNA in situ); (embryonic stage 12, RNA in situ)
- Catsup (Catecholamines up): (embryonic stage 11, RNA in situ); (embryonic stage 12, RNA in situ)
- cbt (cabut): (embryonic stage 11, RNA in situ); (embryonic stage 12, RNA in situ)
- Ccm3 (Cerebral cavernous malformation 3): (embryonic stage 12, RNA in situ); (embryonic stage 11, RNA in situ)
- CG10338 (uncharacterized protein): (embryonic stage 11, RNA in situ); (embryonic stage 12, RNA in situ)
- CG10413 (uncharacterized protein): (embryonic stage 12, RNA in situ); (embryonic stage 9, RNA in situ); 2 more
- CG10591 (uncharacterized protein): (embryonic stage 12, RNA in situ); (embryonic stage 11, RNA in situ)
- CG11714 (uncharacterized protein): (embryonic stage 12, RNA in situ); (embryonic stage 11, RNA in situ)
- CG11811 (uncharacterized protein): (embryonic stage 11, RNA in situ); (embryonic stage 12, RNA in situ)
- CG11857 (uncharacterized protein): (embryonic stage 11, RNA in situ); (embryonic stage 12, RNA in situ)
- CG13585 (uncharacterized protein): (embryonic stage 12, RNA in situ); (embryonic stage 11, RNA in situ)
- CG1637 (uncharacterized protein): (embryonic stage 12, RNA in situ); (embryonic stage 11, RNA in situ)
- CG30043 (uncharacterized protein): (embryonic stage 12, RNA in situ); (embryonic stage 11, RNA in situ)
- CG30344 (uncharacterized protein): (embryonic stage 11, RNA in situ); (embryonic stage 12, RNA in situ)
- CG30394 (uncharacterized protein): (embryonic stage 11, RNA in situ); (embryonic stage 12, RNA in situ)
- CG4041 (uncharacterized protein): (embryonic stage 11, RNA in situ); (embryonic stage 12, RNA in situ)
- CG46385 (uncharacterized protein): (embryonic stage 12, RNA in situ); (embryonic stage 11, RNA in situ)
- CG5850 (uncharacterized protein): (embryonic stage 11, RNA in situ); (embryonic stage 12, RNA in situ)
- CG5885 (uncharacterized protein): (embryonic stage 12, RNA in situ); (embryonic stage 11, RNA in situ)
- CG9743 (uncharacterized protein): (embryonic stage 11, RNA in situ); (embryonic stage 12, RNA in situ)
- CG9986 (uncharacterized protein): (embryonic stage 12, RNA in situ); (embryonic stage 11, RNA in situ)
- CtsL1 (Cathepsin L1): (embryonic stage 11, RNA in situ); (embryonic stage 12, RNA in situ)
- Cubn2 (Cubilin 2): (embryonic stage 11, RNA in situ); (embryonic stage 12, RNA in situ)
- Der-1 (Derlin-1): (embryonic stage 12, RNA in situ); (embryonic stage 11, RNA in situ)
- Dip-C (Dipeptidase C): (embryonic stage 11, RNA in situ); (embryonic stage 12, RNA in situ)
- Eogt (EGF-domain O-GlcNAc transferase): (embryonic stage 12, RNA in situ); (embryonic stage 11, RNA in situ)
- foxo (forkhead box, sub-group O): (embryonic stage 12, RNA in situ); (embryonic stage 11, RNA in situ)
- fwe (flower): (embryonic stage 11, RNA in situ); (embryonic stage 12, RNA in situ)
- Gfat2 (Glutamine:fructose-6-phosphate aminotransferase 2): (embryonic stage 11, RNA in situ); (embryonic stage 12, RNA in situ)
- Gmppa (GDP-mannose pyrophosphorylase A): (embryonic stage 12, RNA in situ); (embryonic stage 11, RNA in situ)
- Grp170 (Grp170 co-chaperone): (embryonic stage 12, RNA in situ); (embryonic stage 11, RNA in situ)
- Hand (hand): (embryonic stage 11, RNA in situ) PMID:12424518; (embryonic stage 12, RNA in situ) PMID:12424518; 2 more
- ifc (infertile crescent): (embryonic stage 11, RNA in situ); (embryonic stage 12, RNA in situ)
- IP3K2 (Inositol 1,4,5-triphosphate kinase 2): (embryonic stage 12, RNA in situ); (embryonic stage 11, RNA in situ)
- ITP (Ion transport peptide): (embryonic stage 12, RNA in situ); (embryonic stage 11, RNA in situ)
- Klf15 (Kruppel-like factor 15): (embryonic stage 12, RNA in situ); (embryonic stage 11, RNA in situ)
- l(2)37Cb (lethal (2) 37Cb): (embryonic stage 12, RNA in situ); (embryonic stage 11, RNA in situ); 2 more
- l(2)k09913 (lethal (2) k09913): (embryonic stage 11, RNA in situ); (embryonic stage 12, RNA in situ)
- Lrch (Leucine-rich-repeats and calponin homology domain protein): (embryonic stage 12, RNA in situ); (embryonic stage 11, RNA in situ)
- Mad (Mothers against dpp): (embryonic stage 11, RNA in situ); (embryonic stage 12, RNA in situ)
- Manf (Mesencephalic astrocyte-derived neurotrophic factor): (embryonic stage 11, RNA in situ); (embryonic stage 12, RNA in situ)
- MESR3 (Misexpression suppressor of ras 3): (embryonic stage 10, RNA in situ); (embryonic stage 11, RNA in situ); 2 more
- mew (multiple edematous wings): (embryonic stage 12, RNA in situ); (embryonic stage 11, RNA in situ)
- Mgat2 (Mannosyl (alpha-1,6-)-glycoprotein beta-1,2-N-acetylglucosaminyltransferase): (embryonic stage 11, RNA in situ); (embryonic stage 12, RNA in situ)
- Mlf (Myelodysplasia/myeloid leukemia factor): (embryonic stage 11, RNA in situ); (embryonic stage 12, RNA in situ)
- MTF-1 (Metal response element-binding Transcription Factor-1): (embryonic stage 12, RNA in situ); (embryonic stage 9, RNA in situ); 2 more
- Nak (Numb-associated kinase): (embryonic stage 12, RNA in situ); (embryonic stage 11, RNA in situ)
- nebu (nebulosa): (embryonic stage 11, RNA in situ); (embryonic stage 12, RNA in situ)
- Nhe2 (Na[+]/H[+] hydrogen exchanger 2): (embryonic stage 12, RNA in situ); (embryonic stage 11, RNA in situ)
- Osbp (Oxysterol binding protein): (embryonic stage 11, RNA in situ); (embryonic stage 12, RNA in situ)
- P58IPK (P58IPK): (embryonic stage 12, RNA in situ); (embryonic stage 11, RNA in situ)
- Prx4 (Peroxiredoxin 4): (embryonic stage 12, RNA in situ); (embryonic stage 11, RNA in situ)
- ps (pasilla): (embryonic stage 11, RNA in situ); (embryonic stage 12, RNA in situ)
- Pxn (Peroxidasin): (embryonic stage 11, RNA in situ); (embryonic stage 12, RNA in situ)
- Rab5 (Rab5): (embryonic stage 12, RNA in situ); (embryonic stage 11, RNA in situ)
- RapGAP1 (Rap GTPase activating protein 1): (embryonic stage 12, RNA in situ); (embryonic stage 11, RNA in situ)
- Rgk1 (Rad, Gem/Kir family member 1): (embryonic stage 12, RNA in situ); (embryonic stage 11, RNA in situ)
- Rop (Ras opposite): (embryonic stage 12, RNA in situ); (embryonic stage 11, RNA in situ)
- scf (supercoiling factor): (embryonic stage 11, RNA in situ); (embryonic stage 12, RNA in situ)
- scramb1 (scramblase 1): (embryonic stage 11, RNA in situ); (embryonic stage 12, RNA in situ); 1 more
- scramb2 (scramblase 2): (embryonic stage 12, RNA in situ); (embryonic stage 11, RNA in situ)
- Sec22 (Secretory 22): (embryonic stage 11, RNA in situ); (embryonic stage 12, RNA in situ)
- Sec24CD (Secretory 24CD): (embryonic stage 11, RNA in situ); (embryonic stage 12, RNA in situ)
- Sec6 (Secretory 6): (embryonic stage 11, RNA in situ); (embryonic stage 12, RNA in situ)
- sel (seele): (embryonic stage 11, RNA in situ); (embryonic stage 12, RNA in situ)
- Sema5c (Semaphorin 5c): (embryonic stage 12, RNA in situ); (embryonic stage 11, RNA in situ)
- shep (alan shepard): (embryonic stage 11, RNA in situ); (embryonic stage 12, RNA in situ)
- shv (shriveled): (embryonic stage 12, RNA in situ); (embryonic stage 11, RNA in situ)
- Snap29 (Synaptosomal-associated protein 29kDa): (embryonic stage 11, RNA in situ); (embryonic stage 12, RNA in situ)
- Snx6 (Sorting nexin 6): (embryonic stage 12, RNA in situ); (embryonic stage 11, RNA in situ)
- Spn55B (Serpin 55B): (embryonic stage 10, RNA in situ); (embryonic stage 12, RNA in situ); 2 more
- srp (serpent): (embryonic stage 11, RNA in situ); (embryonic stage 12, RNA in situ)
- Syn1 (Syntrophin-like 1): (embryonic stage 11, RNA in situ); (embryonic stage 12, RNA in situ)
- Syx18 (Syntaxin 18): (embryonic stage 12, RNA in situ); (embryonic stage 11, RNA in situ)
- Tailor (tailor): (embryonic stage 12, RNA in situ); (embryonic stage 11, RNA in situ)
- Tapdelta (Translocon-associated protein delta): (embryonic stage 11, RNA in situ); (embryonic stage 12, RNA in situ)
- Traf-like (TNF-receptor-associated factor-like): (embryonic stage 11, RNA in situ); (embryonic stage 12, RNA in situ)
- TSG101 (Tumor susceptibility gene 101): (embryonic stage 12, RNA in situ); (embryonic stage 11, RNA in situ)
- Tsp96F (Tetraspanin 96F): (embryonic stage 12, RNA in situ); (embryonic stage 11, RNA in situ)
- twr (twisted bristles roughened eye): (embryonic stage 12, RNA in situ); (embryonic stage 11, RNA in situ)
- Usf (Usf): (embryonic stage 11, RNA in situ); (embryonic stage 12, RNA in situ)
- Uvrag (UV-resistance associated gene): (embryonic stage 11, RNA in situ); (embryonic stage 12, RNA in situ)
- Vav (Vav guanine nucleotide exchange factor): (embryonic stage 11, RNA in situ); (embryonic stage 12, RNA in situ)
- Vha68-2 (Vacuolar H[+] ATPase 68 kDa subunit 2): (embryonic stage 12, RNA in situ); (embryonic stage 11, RNA in situ)
- Vps29 (Vacuolar protein sorting 29): (embryonic stage 11, RNA in situ); (embryonic stage 12, RNA in situ)
- Vps35 (Vacuolar protein sorting 35): (embryonic stage 12, RNA in situ); (embryonic stage 11, RNA in situ)
- Wdfy2 (WD repeat and FYVE domain containing 2): (embryonic stage 11, RNA in situ); (embryonic stage 12, RNA in situ)
- wkd (whacked): (embryonic stage 12, RNA in situ); (embryonic stage 11, RNA in situ)
- yuri (yuri gagarin): (embryonic stage 12, RNA in situ); (embryonic stage 11, RNA in situ)

Structure: garland cell primordium
A(n) primordium that develops into some embryonic garland cell. It develops from some head mesoderm.
Identifier: FBbt:00005462
Parent terms: is a developing embryonic structure; is a primordium; is a head mesoderm derivative
